Organism: Mus musculus
Source: ChIP-Atlas target genes
Method: ChIP-seq peaks within 1 kb of the transcription start site, averaged over public experiments; at most 1,000 genes are listed

Genes ranked by mean peak score (998):
H4c1, H3c1, Sfi1, Pcif1, Zfp433, Gm32687, Nfyc, Lrp6, Nfix, Katna1, H3f3b, Pole4, Ndufc2, Anp32e, Hjurp, A730008H23Rik, Tatdn3, Nsl1, Ddx39b, Rps29, Lrch3, Zfp959, Trim39, Zfp119a, Tmem131,
Yeats4, Cul5, Zfp869, Cse1l, Dpp8, Bcl2l13, Vti1b, Drc8, Rubcn, Oga, Mtmr2, Fyttd1, Snrpb, Srcap, Hnrnpa0, Rbm33, Osbpl8, Mtg1, Mdm2, Puf60, Tm2d1, Hexim2, Asmt, Gtf3c5, Ogfr,
Pbld2, Hnrnph3, Rbm39, Dnaja1, Stxbp4, Cox11, Sub1, Vdac2, Stx6, Eif4b, Setd1a, Atp11b, Sppl2a, Rnf168, Iws1, Chek1, Arcn1, Tax1bp1, Sspn, Sp3, Slc25a37, Nudt19, Kat7, Zfp644, Serf2,
Fam13b, Cmtr1, Atf4, Tmem179b, Rbm5, Nagk, Epc1, Trir, Rnf214, Pcsk7, Lrba, Tmco1, Rpl18a, Xpo6, Usp21, Srsf6, Sco2, Rpn2, Mroh8, Med7, Dennd6a, Tent4a, Ppp4r3b, Tab1, Pgls,
Hnrnpul1, Ubn1, Rbbp6, Glyr1, Rps19, Ppp3cb, Fbxw4, Tiparp, Thrap3, Ndufa2, Ndel1, Ik, Eed, Zdhhc24, Txnl4a, Naa12, Actn3, Atxn2l, Arl2bp, Vps28, Slc35b2, Rps23, Nup62, Kbtbd7, Il4i1b,
Hsp90aa1, Atf5, Stam, Csnk2a1, Snx4, Map2k1, Sp1, Phlda3, Oard1, Nfya, Zfp688, Ubn2, Rgl1, Arpc5, Zfp367, Tmem254, Lin9, Exosc8, Alg5, Ppp4r3a, Kmt5b, Hectd1, Dync1li2, BC005537, Erap1,
Edc3, Zc3h6, Btbd6, Zranb2, Zcwpw2, Tpgs1, Tomm20, Micu2, Mcu, Btbd8, Azi2, Slc7a1, Rmi1, Hnrnpk, Chrac1, Wdr33, Pofut4, Sqstm1, Slc30a5, Psmd7, Iqgap1, Zfp62, Terf1, Ncdn, AU040320,
Raf1, Mthfs, Ahctf1, Ppp2r2a, Ythdf3, Rsrc2, Kntc1, Khdrbs1, Hnrnpm, Dr1, H3c13, H2bc4, H2bc18, H2ac6, Fastk, Tcte3, Srsf1, Dynlt2a2, Ermardl1, Dynlt2a3, Ypel5, Tbpl1, Eif4h, Dux, Wdhd1,
Tm9sf1, Socs4, Rmdn2, Ppp1r15b, Ninj1, Lrig2, Llph, Abhd16a, Relt, Exosc10, Arhgap35, Agk, Smarce1, Matr3, Luc7l2, Dis3l, Cast, Flcn, Dars1, Zfp119b, Tap1, Psmb9, H4c12, Smim30, Vamp2,
Srsf7, Rnf44, Mtmr9, Kdg4, H2bc11, H2ac11, H2-K1, Dusp1, Zfp213, Xrn2, Upf3a, Pex3, Lnpep, H2bc12, H2ac12, Gtf3c3, Eif3a, Eef1a1, Cyth2, Cblb, Adprs, Adat2, Yod1, Rpl10a, Rab6a,
Fth1, Fbxo42, Cox5a, Zfp518a, Tut7, Sugp2, Mterf1a, Mtdh, Mrps35, Cox20, Armc6, Spata31e2, Zfp11, Vps25, Tm9sf2, Pdf, Nop14, Grk4, Rraga, Rpl13, Atp5mc2, Ptpa, Psmg2, Crat, Cfap97,
Cep76, Adpgk, Zfp868, Rsbn1, Oasl1, Fus, Tial1, Stxbp3, Srek1, Il10rb, Zfp764, Rab14, Plekhg1, Mysm1, Clk4, BC049762, Zfp622, Taf1d, Smarcb1, Rnf4, Rhbdd3, Mettl23, Gmnn, Ewsr1, Ep300,
Cdk12, Bkgd, Ylpm1, Tcerg1, Serpinb6a, Rlf, Ripk1, Nrf1, Clk3, Casc3, Atl3, Tmem183a, Sertad2, Psmb4, Prrc2c, Nsd1, Slc60a2b, Eif3f, Crebzf, Zfp82, Ythdf2, Vcpkmt, Rundc1, Rft1, Pygo2,
Ptges3l, Mrm1, Maff, Gtf3c4, Ddx31, Arfgap2, Ube2l3, Rps20, Naca, Cdc5l, Apc, Anapc5, Tmem129, Tacc3, Sugct, Snu13, Rps6ka5, Rps15, Pts, Mplkip, Gtf2ird2, Diaph1, Ranbp3, Ppp2r5e, Pnn,
Mdfic, Eefsec, Cnbp, Dync2i2, Tti1, Traf6, Rprd1b, Pcna, Mettl25, Mbd3, Lyrm4, Itpr2, H3c6, Fars2, Ccdc59, Ankrd10, Akap8, Abraxas1, Zc3h7a, Tor1a, Psmd12, Mterf1b, Ifnar2, Ccar2, Arf1,
Ybey, Stmn1, Slbp, Scmh1, Mcm3ap, Gosr1, Cep72, Usf1, Selenot, Pdpr, Pcnp, Dnajb12, Scand1, Rps10, Rock1, Psen1, Poldip3, Odf2, Mnd1, Fam8a1, Dlst, Crppa, Crkl, Cnbd2, Atp1a1,
Adam10, Zfp672, Rfwd3, Pfn4, Pacc1, Oser1, Gmfb, Ap1g1, Acyp2, Zfp398, Vps4a, Tmem192, Ss18, Safb2, Safb, Ppp1r12a, Obsl1, Ncapg, Map2k2, Inha, Aurkaip1, Zfp706, Vdac3, Tpk1, Syf2,
Rpl19, Pabpc1, Nck1, Dnlz, Dennd6b, D16Ertd472e, B4galnt1, Sptan1, Sowahc, Septin10, Reps1, Jak1, Uckl1, Timm44, Srsf5, Pusl1, Prpf38b, Mta2, Ifrd1, Eef1akmt2, Edem1, Miso1, Clcc1, Ankle2, Acap3,
Ube3a, Tex30, Tep1, Tada1, Susd6, Slc39a11, Senp8, Rpl5, Relb, Prkar1a, Pomp, Myo9a, Mrto4, Klhl9, Klf7, Emc1, Eif3j2, Eif3j1, Cog1, Cep83, Pcmt1, Nek2, Dnajc30, Cep250, Cdk4,
Bud23, Zfp866, Rnf34, Ppp6c, Nek9, Mlst8, H4c11, Brca2, Stk25, Psmd14, Kctd3, Golga7, Dhps, Bacc1, Zmym2, Vars1, Rpl32, Kctd18, D17H6S56E-5, Cog3, Cnot11, Aff1, 1600014C10Rik, Zfp963, Insig1,
Hadhb, Hadha, H3c15, H3c14, H2ac19, H2ac18, Gars1, Fem1b, Etfa, Dnajc1, Ddx23, Cfl1, BC029722, Acsl1, Tubgcp3, Slc15a4, Pdk1, Lancl2, Kif5b, Irf2bpl, Ints13, H2-Q9, H2-Q7, Fgfr1op2, Bzw1,
Bcl7b, Zfp451, Wrnip1, Rdh14, Rad23b, Rabif, Nsmce3, Map1lc3b, Far1, Csde1, Armh3, Arhgap12, Ermardl2, Tgfbrap1, Slc25a28, Sft2d3, Rnls, Rbbp5, Ptpmt1, Pih1d2, Nkapd1, Klf6, Baz1b, AI597479, Urgcp,
Trip11, Tmod3, Tmco4, Tgfbr2, Ska3, Sec11a, Nfkbia, Ndufb1, Mrpl57, Mppe1, Fbxo9, Cpsf2, Cilk1, Ap1m1, Acp2, Zswim9, Zfp212, Vps37a, Trim41, Tdrd3, Serinc1, Rnaseh2b, Rbm12, Rad50, Med13,
Lig1, Galc, Fbxo22, Dtnb, Cpne1, Cnot7, Cdk17, Ccsap, Arih2, Zfp638, Txndc11, Tax1bp3, Srp54c, Srp54b, Snx9, Smarcc1, Rap1gds1, Pitpnb, Ldha, Hipk3, Fubp1, Ercc6l2, Emc6, Edem3, Dusp11,
Dnajb4, Cep15, Zfp511, Zfp1, Tubgcp2, Mtf2, Cdc42se2, Asxl2, Arf6, Actr8, Abr, Zdhhc3, Wac, Saysd1, Rwdd2b, Rps7, Rps6, Rhog, Polr3d, Otud7b, Lyrm2, Exosc7, Ercc6, Copg1, Ate1,
Atad2, Acbd6, 2300009A05Rik, Slc25a32, Sdhaf1, Rapgef6, Rab11b, Ppwd1, Ppm1g, Pnrc1, Oip5, Nusap1, Mia3, Kctd5, H2ax, Eif5a, Dcaf13, Cenpk, Btbd10, Zfand3, Zdhhc20, Tnrc6a, Afg2b, Rfxap, Ptpn2,
Plekhm3, Phkb, Mrpl48, Lats1, Itfg1, Fam204a, Wdr76, Pank2, Nup54, Nbn, Mfap1a, Eci1, Dynll2, Xpo4, Top3b, Tmem11, Tasor, Samd8, Rpl26, Reep4, Prpf4b, Mif4gd, Glg1, G3bp2, Eif4a3,
Dusp10, Dele1, Chst15, 1700056E22Rik, Xbp1, Trim33, Tmem68, Tgs1, Srp9, Slc35e2, Shprh, Psmd4, Mbtps1, Lnpk, Lmbr1l, Zmym5, Ubxn8, Selenoh, Rab5b, Pgap2, Nup98, Myl4, Mob1b, Mfap3, Mat2a,
Kansl2, Ipp, Ipo13, Gpr19, Gorasp2, Fbxl5, Fbxl13, Fam114a2, Esyt1, Cox7a2, Chtop, Chmp6, Cdc27, Bscl2, Armc10, Wasl, Tnpo1, Tia1, Ssbp1, Spr, Snx3, Sltm, Raly, Kin, Higd1a,
Herpud1, Commd2, Capn15, Atp5f1c, Zfp513, Vps36, Virma, Srsf11, Rnaset2b, Rnaset2a, Recql, Prdm4, Pdik1l, Nudc, Mfsd6, Krr1, Iba57, Gtf2a1, Golt1b, Gm5617, Gm13290, Gm13289, Gm13288, Gm13285, Eftud2,
Ddx39a, Csnk1a1, Dnaaf19, Bdp1, Arid4a, Zfp809, Taf4, Syngr2, Sec61a2, Rps27l, Rexo1, Rc3h1, Ppp1r2, Ipo9, Fh1, Zfp397, Unk, Tubg1, Trp53bp2, Tex264, Slc25a3, Rpl6, Retreg3, Rel, Ndufc1,
Ints7, H3c10, H2bc13, H2ac13, Gpx4, Dtl, Ddx1, Bcl10, Bag6, Avl9, Ascc1, Anapc16, Zc3h4, Washc2, Ufl1, Tspyl1, Thbs3, Slc25a46, Slc25a36, Psmb5, Mtx1, Msh6, Letm2, Ddx42, Ccdc47,
Tspan3, Tlk2, Stt3b, Srp68, Sharpin, Rpl9, Psmg3, Phf7, Ogdh, Ndufb8, Mtch2, Maf1, Lias, Leng8, Ggps1, Fancl, Dnajb1, Cox18, Chd9, Cdca4, Bap1, Arid4b, Scarb2, Rbm12b1, Pan3,
Noc4l, Hnrnpa2b1, Ddx51, Cutc, Cox15, Cbx3, Borcs7, Atpaf1, Acadl, Xrcc2, Ube2s, Tbrg1, Smc4, Rps13, Rnf170, Mapkap1, Luc7l, Khdc4, Kbtbd6, Ift80, Hps5, Hook3, Hlcs, H4f16, H2bc22,
H2ac22, H2-L, H2-D1, Gtf2h1, Gnai3, Dstyk, Dnajb3, Denr, Ccdc88a, Atp2c1, Adck2, Zbtb44, Srp19, Pnrc2, H4c18, H2bc24, H2bc23, H2ac24, H2ac23, Esco1, Ermard, Dtwd2, Cep68, Atad2b, Uspl1,
Tes, Sec22a, Sdcbp, Rwdd1, Rpl36al, Rock2, Pcyt2, Pcm1, Mgat2, Mfn2, Gnpat, Disc1, Cers2, Cd164, Anxa9, Afg3l2, Fsaf1, Zfp3, Xpr1, Vopp1, Vamp8, Trrap, Tefm, Srsf2, Pofut2,
Nrbf2, Mfsd11, Kpna6, Gtf2b, Gde1, Fgfbp3, Eif5, Ddx46, Cox14, Yy1, Ulk2, Trappc6b, Tra2b, Tpr, Szt2, Ssbp2, Rangap1, Odr4, Morf4l1, Mmgt2, Med8, Mcub, Lrrc75a, Ddx6, Cdk5rap1,
Brk1, Arid5a, Anapc7, Anapc1, Uqcrfs1, Ubac2, Tmco6, Stx12, Rbsn, Polk, Mif, Med11, Itm2b, Ints14, H4c17, Fzr1, Fip1l1, Dcp1b, Crlf3, Cert1, C9orf72, Bclaf1, Ap5b1, Zscan25, Vps29,
Vdac1, Trip4, Tmem214, Tigd5, Riox1, Rcor3, Rbck1, Rad9b, Pfkl, Pcnt, Ostf1, Nmrk1, Klhdc8b, Gpatch8, Fadd, Elk4, Eef1d, Dnajc13, Dido1, Ddx55, Ccdc71, Bms1, Tmem70, Tmed5, Srebf1,
Ptcd2, Ppm1a, Otulinl, Ndufs3, Mrps27, Kdelr2, Kbtbd4, Haspin, Gm33989, Fmc1, Eri1, Eif2ak4, Clk1, Cetn3, Ccdc18, Armc8, 3110040N11Rik, Ubxn4, Uba2, Ttc39b, Tpt1, Tpm4, Tomt

Factor: Ash1l (ASH1 like histone lysine methyltransferase)
